Gene set: PMC11004261__F5
Species: Homo sapiens
Database: Harmonizome dataset PFOCR Pathway Figure Associations 2024
Description: Revolutionizing pediatric neuroblastoma treatment: unraveling new molecular targets for precision interventions (Pathway Figure Optical Character Recognition, )
Study: PMC11004261
Link: https://pfocr.wikipathways.org/figures/PMC11004261__F5.html
Set type: pathway
Association: protein-pathway associations extracted from figures in published literature
Measurement: association by literature curation

Genes (14):
- BCL2 (BCL2 apoptosis regulator)
- BCL2L1 (BCL2 like 1)
- CASP3 (caspase 3)
- CCND1 (cyclin D1)
- CCNE1 (cyclin E1)
- CDK4 (cyclin dependent kinase 4)
- FOS (Fos proto-oncogene, AP-1 transcription factor subunit)
- JUN (Jun proto-oncogene, AP-1 transcription factor subunit)
- MTOR (mechanistic target of rapamycin kinase)
- SRC (SRC proto-oncogene, non-receptor tyrosine kinase)
- STAT3 (signal transducer and activator of transcription 3)
- WNT11 (Wnt family member 11)
- WNT5A (Wnt family member 5A)
- WNT5B (Wnt family member 5B)
